Compound: DIMERCAPROL
Species: Homo sapiens
Database: Probes & Drugs

Targets (10):
- NR1I2 (nuclear receptor subfamily 1 group I member 2): biochemical pActivity 5.3; cellular pActivity 4.3
- RORC (RAR related orphan receptor C): biochemical pActivity 4.7
- LMNA (lamin A/C): biochemical pActivity 4.45
- HTT (huntingtin): biochemical pActivity 4.6
- FFP: biochemical pActivity 5.65
- TDP1 (tyrosyl-DNA phosphodiesterase 1): biochemical pActivity 4.9
- ALDH1A1 (aldehyde dehydrogenase 1 family member A1): biochemical pActivity 7.0
- BLANDM-1: biochemical pActivity 5.89
- HSD17B10 (hydroxysteroid 17-beta dehydrogenase 10): biochemical pActivity 5.75
- CYP1A2 (cytochrome P450 family 1 subfamily A member 2): biochemical pActivity 5.4
